COL16A1 (Homo sapiens): relations recorded in MSigDB transcription factor motif sets

COL16A1 has its expression controlled by CDC5L; CUX1; GTF2A1; GTF2A2; HNF1A; HSF2; JUN; KLF12; NR1H3; PBX1; PITX2; PPARA [PMID 19710929]; REL; RELA; STAT1; TCF12; ZBTB18; ZNF384.